Organism: Rattus norvegicus
Source: Reactome, Enrichment Map gene sets
Note: members projected from human orthologs

Genes (233):
Ahcyl2, Apod, Arl2, Arl2bp, Avp, Bsg, Calm3, Cp, Ctns, Emb, Fgf21, Heph, Lcn1, Lcn12, Lcn9, Pdzd11, Rhag, Rhbg, Rhcg, Runx1, Slc10a6, Slc11a1, Slc11a2, Slc12a1, Slc12a2,
Slc12a3, Slc12a4, Slc12a5, Slc12a6, Slc12a7, Slc13a1, Slc13a2, Slc13a3, Slc13a4, Slc13a5, Slc14a1, Slc14a2, Slc15a1, Slc15a3, Slc15a4, Slc16a1, Slc16a10, Slc16a2, Slc16a3, Slc16a7, Slc16a8, Slc17a1, Slc17a6, Slc17a7, Slc17a8,
Slc18a1, Slc18a2, Slc1a1, Slc1a2, Slc1a3, Slc1a4, Slc1a5, Slc1a6, Slc1a7, Slc20a1, Slc20a2, Slc22a1, Slc22a12, Slc22a15, Slc22a16, Slc22a18, Slc22a2, Slc22a3, Slc22a4, Slc22a5, Slc22a6, Slc22a7, Slc22a8, Slc24a1, Slc24a2,
Slc24a3, Slc24a4, Slc24a5, Slc25a1, Slc25a10, Slc25a11, Slc25a18, Slc25a22, Slc25a26, Slc25a29, Slc25a4, Slc25a5, Slc26a1, Slc26a11, Slc26a2, Slc26a3, Slc26a4, Slc26a6, Slc26a7, Slc26a9, Slc27a1, Slc27a4, Slc27a6, Slc28a1, Slc28a2,
Slc28a3, Slc29a1, Slc29a2, Slc29a3, Slc29a4, Slc2a1, Slc2a10, Slc2a12, Slc2a13, Slc2a2, Slc2a3, Slc2a4, Slc2a7, Slc2a8, Slc2a9, Slc30a1, Slc30a10, Slc30a5, Slc30a8, Slc31a1, Slc32a1, Slc33a1, Slc34a1, Slc34a2, Slc34a3,
Slc35a1, Slc35a2, Slc35a3, Slc35b2, Slc35b3, Slc35b4, Slc35c1, Slc35d1, Slc35d2, Slc36a1, Slc36a2, Slc36a4, Slc38a1, Slc38a2, Slc38a3, Slc38a4, Slc38a5, Slc39a1, Slc39a14, Slc39a2, Slc39a3, Slc39a4, Slc39a6, Slc39a8, Slc3a1,
Slc3a2, Slc40a1, Slc41a1, Slc41a2, Slc43a1, Slc43a2, Slc44a1, Slc44a2, Slc44a3, Slc44a4, Slc44a5, Slc45a3, Slc47a1, Slc4a1, Slc4a10, Slc4a2, Slc4a3, Slc4a4, Slc4a5, Slc4a7, Slc4a8, Slc4a9, Slc50a1, Slc5a1, Slc5a10,
Slc5a11, Slc5a12, Slc5a2, Slc5a3, Slc5a4, Slc5a5, Slc5a6, Slc5a7, Slc5a8, Slc5a9, Slc60a2b, Slc6a1, Slc6a11, Slc6a12, Slc6a13, Slc6a14, Slc6a15, Slc6a18, Slc6a19, Slc6a2, Slc6a20a, Slc6a3, Slc6a5, Slc6a6, Slc6a7,
Slc6a9, Slc7a1, Slc7a10, Slc7a11, Slc7a3, Slc7a5, Slc7a6, Slc7a7, Slc7a8, Slc7a9, Slc8a1, Slc8a2, Slc8a3, Slc8b1, Slc9a1, Slc9a2, Slc9a3, Slc9a4, Slc9a5, Slc9a6, Slc9a7, Slc9a8, Slc9a9, Slco1a4, Slco1b2,
Slco1c1, Slco2a1, Slco2b1, Slco3a1, Slco4a1, Slco4c1, Sri, Vegp2

Pathway: SLC-mediated transmembrane transport
Identifier: R-RNO-425407.1
